Organism: Homo sapiens
Source: Human Reference Atlas ASCT+B tables
Organ: thymus
References: https://doi.org/10.1126/science.aay3224

Gene markers (10):
- ANXA1 (annexin A1)
- IL7R (interleukin 7 receptor)
- RGCC (regulator of cell cycle)
- CD69 (CD69 molecule)
- GPR183 (G protein-coupled receptor 183)
- LTB (lymphotoxin beta)
- KLF2 (KLF transcription factor 2)
- AP3M2 (adaptor related protein complex 3 subunit mu 2)
- RPL36A (ribosomal protein L36a)
- CCR7 (C-C motif chemokine receptor 7)

Cell type: CD4+ T memory T cell, thymus
Located in: medulla of thymus
